Organism: Danio rerio
Source: Gene Ontology annotations
Aspect: molecular function
Evidence codes: IEA electronic annotation

Genes annotated directly (1):
- arsa (arylsulfatase A): enables, IEA

GO term: cerebroside-sulfatase activity
Catalysis of the reaction: a cerebroside 3-sulfate + H2O = a cerebroside + sulfate.
Identifier: GO:0004098
Synonyms: cerebroside-sulphatase activity
Parent terms: is a sulfuric ester hydrolase activity
